ZFP82 (ZFP82 zinc finger protein)
Homo sapiens, ChEA3 tissue library, adipose

Content: genes co-expressed with the factor in samples of this tissue

Co-expressed genes (300):
ZNF225, ZNF283, ZNF221, MED17, SLC4A1AP, ZRANB3, ZNF250, SPICE1, B3GALNT2, ZNF567, SNIP1, DNAJC16, DDX10, FGGY, FANCM, TGS1, FIP1L1, ZNF619, ALG11, ZNF346, AP3B1, SCLT1, TEX10, MDH1B, TMEM67,
MTAP, KIAA0586, ZSCAN20, CABYR, ECD, GALK2, ANKRD26, ABRAXAS1, CCDC171, PKNOX1, SDCCAG8, MCM9, PRDM5, TSEN2, IL1RAP, ZNF555, ZNF714, INTS8, ZNF852, GTPBP10, CPLANE1, AMN1, SLC16A4, MPP4, ZZZ3,
HUS1, ZNF486, HDAC8, SRD5A1, NPAT, WNK3, TAF2, MORN1, TMPRSS4, PDE12, ZNF197, POFUT3, SBNO1, GNL3L, ZNF544, ZFP64, CCNJ, SMARCC1, GMEB1, COG6, IFT81, QSER1, ZNF227, TMEM40, LARS1,
SLC60A2, PAXIP1, AP4E1, DNAJC10, GS1-124K5.2, FERRY3, SRFBP1, POLR3A, DOCK7, TTC21B, MSH6, GIGYF2, ZNF542P, PHTF1, ZNF45, ZC3H14, ZNF81, REST, SLC12A2, CYP20A1, RFT1, ZNF780B, ANKRD17, SEC23IP, THOC5,
PHF20, ZNF470, BDP1, CMSS1, TOR1AIP2, ZNF236, AC096949.1, OTULIN, QTRT2, RP11-468E2.4, SPA17, PCDHGA8, ZNF543, ZNF569, FAM161A, CEP76, ZNF347, ALS2, ZNF583, AK7, UTP20, UTP25, UBE3D, TOGARAM1, ZNF846,
CEP83, N4BP2, ZKSCAN5, TG, RDH16, CCDC90B, VPS13B, ZNF573, TBC1D32, RP11-286N22.8, PPIP5K2, TRPM7, SYAP1, UGGT2, INVS, SCAPER, PAPOLG, TYW5, CSTPP1, ZNF490, ZDBF2, ZNF260, MTPAP, DENND2C, VPS50,
CDK12, DNAJC24, UTP15, LEMD3, CNOT10, EVC2, TP53BP1, PUS7L, ZNF773, CFAP20DC, METTL15, TEX9, ZNF563, RP11-244H3.4, ZNF407, NVL, BCAS4, CCDC62, ZNF623, KDM5A, PABIR3, TERF2, PHF20L1, PUM3, ZNF616,
SLF1, SMAD2, ZNF674, FRRS1, PHACTR2, MBD5, MDN1, HDIP1, ZNF280C, HACD3, ZNF233, TUT4, ZC3HAV1L, CFAP251, RAB22A, USP46, ZCCHC7, WFDC1, SWSAP1, CENPL, REV3L, ZNF708, ERCC6L2, CHAF1B, KCNJ14,
EYA3, DNAI4, TCAF2, ZNF772, ZNF286A, NF1, THAP6, TRAF3IP2, ZNF782, MPHOSPH9, PPP2R3A, ZNF660, HAUS8, EMC1, SPAST, YEATS2, ZNF530, MAP3K13, AC063976.7, ZNF626, LIN54, ECT2, POLR1G, MCPH1, COA7,
ABCB9, CAPRIN1, ALMS1, PARN, DLEU1, CEP350, TRIP11, CHM, ZNF587B, C12orf60, USP45, EFCAB5, TDP1, CDK6, SFT2D2, CC2D2A, USP25, XRCC2, NME6, SPG11, RBM12, ARSG, RNF111, DPY19L3, RAD51B,
CAMSAP2, MEIOC, ANXA13, ZNF484, BNC2, EFCAB12, ATAD2B, RLIM, NBEAL1, PTPN14, ZNF724, ZMYM4, ATP8B3, TTF2, TFPI, TASOR2, ZNF480, SHPRH, ZNF669, ADGRD2, ATP10B, NRDE2, JMY, TTLL11, SLC35A5,
C9orf85, OR11A1, RANBP17, ZFP37, LDHAL6CP, ERC1, GMPS, ERCC6, PLEKHA5, ZFP42, DNAH14, RP11-176H8.1, HEATR1, ZNF215, CLOCK, NUP155, RBAK, MAK16, MTRFR, KIAA0825, RP11-484L7.2, DGKG, CEP78, GADL1, ZBED6
